Propionyl-CoA carboxylase deficiency
Homo sapiens, Human Phenotype Ontology gene annotations

An abnormality of amino acid metabolism characterized by a decreased level of propionyl-CoA carboxylase.

Identifier: HP:0003353
Parent terms: is a Abnormal circulating enzyme concentration or activity

Genes with this phenotype in their diseases (3):
- MCCC2 (methylcrotonyl-CoA carboxylase subunit 2): 3-methylcrotonyl-CoA carboxylase 2 deficiency (OMIM:210210)
- PCCA (propionyl-CoA carboxylase subunit alpha): Propionic acidemia (ORPHA:35, very frequent); propionic acidemia (OMIM:606054)
- PCCB (propionyl-CoA carboxylase subunit beta): Propionic acidemia (ORPHA:35, very frequent); propionic acidemia (OMIM:606054)
